Gene list: CBS
Organism: Homo sapiens
Source: Enrichr library Pfam Domains 2019
Set type: genes whose proteins contain a domain or belong to a family
Resource: https://pfam.xfam.org/

Genes (18):
IMPDH1, CLCN4, IMPDH2, CNNM2, CLCN6, CNNM1, CLCNKB, CNNM4, PRKAG1, CLCN7, PRKAG3, CLCN3, CNNM3, CBS, CLCNKA, CLCN5, LOC102724560, PRKAG2
